ZNF98 (zinc finger protein 98)
Homo sapiens, ChEA3 tissue library, innate immunity

Content: genes co-expressed with the factor in samples of this tissue

Co-expressed genes (300):
RP13-488H8.1, ACNATP, RP11-115M14.1, RP11-162I7.2, BUD13P1, RP11-320P11.1, UNGP3, RP11-712B9.5, RP11-662B19.1, IGHV1-18, RP11-78F17.3, OR5C1, ATP6V0CP3, BRI3P1, SLC38A8, CTD-2290P7.1, TAS2R50, RP11-252A24.8, RP11-362I1.2, AC114812.9, DEFB108B, CH17-39B16.5, MED28P7, RP11-68I18.2, RP11-294C11.5,
RP11-732A19.1, ZNF415P1, RPL21P129, RP11-335F8.2, AL022578.1, AC004980.10, ZNF300P1, RP11-754I20.3, TRIM80P, RP11-388G3.1, CCDC33, RP11-727A23.8, HMGN2P19, RP11-1H15.1, AC096921.2, MSMP, IGLV2-14, RP11-113A11.1, EIF4BP5, CTD-2158P22.1, AC017035.2, GOLGA8G, UBA52P6, ZBED8L, TOMM20P4,
LMO7DN, HMGN2P20, ADH7, CICP7, RPS3P7, SPDYE17, HNRNPA3P7, GTF2IP14, SLC25A24P1, LGALS9DP, RPSAP21, SLC13A4, CTD-2102P23.1, AC011933.2, RP11-429P3.2, MRPS18AP1, RPL36AP26, IGHV5-78, RP11-266K4.1, ALKAL2, CSNK1G2P1, RPS3AP39, UGT2B4, RP11-7G12.1, CCT7P1,
CNGA3, GOLGA8F, ST13P4, AZGP1, OR10V3P, FXYD7, RP11-796G6.1, AC016142.1, AC104981.1, AL133335.1, RP11-218F4.2, HNRNPA3P15, SMPD4P1, TRPC3, CH17-39B16.1, FAM90A2P, IGHV1-69, AC073465.3, PRR5-ARHGAP8, CLCN3P1, RP11-98J23.2, RPSAP39, CTC-308K20.3, RPS26P3, SNX29P2,
AC096582.9, IGLL5, ZNF385B, RP11-536C10.12, BMS1P22, RPS10P16, PSAPL1, RP11-183G22.1, RP11-638I8.1, RP11-193E15.4, ST13P6, KLHL14, RAD51L3-RFFL, YTHDF2P1, SLC25A1P5, SNTG2, RP11-389O22.5, C14orf93, ZSWIM9, CPLX4, PPIAL4C, ABCB4, RPSAP54, RPS18P6, BOLA2P2,
USP44, RAD18, FGF10, NRL, RP11-592N21.1, FBLN7, SUMO1P4, SLC25A22, CDC42P1, AL137860.1, RP4-612B18.1, EDC3, RP11-122G18.7, ZG16, AC109829.2, RP1-278E11.3, PLA2G6, RP11-146N23.1, RPL7AP4, NEIL1, RPL3P1, AC016582.2, SPIN2A, PRRG2, DNAI2,
IGLC1, AC015922.5, ARIH2OS, ST13P19, ZNF883, PCSK4, RP11-407P2.1, ODAD2, CDX2, RPL7P1, RPS4XP13, OSCP1, PRELID2, RP11-477G18.1, DNAAF6, RPS6P25, CTC-484M2.1, PGF, CYP2B7P, PATL2, FANCG, ZNF701, DPY19L2P3, RPS26P4, KIF19,
EPHX4, RPL23AP57, AKNAD1, SH3GL1P1, NBPF2P, RPL7P9, RPSAP4, ANKRD7, SLC39A4, RPSAP12, NPM1P24, CTC-559E9.6, CXCR5, RP11-65E22.2, SH3BGR, PCDHGA9, GGNBP1, CCDC51, CLDN10, ARHGAP24, C1orf74, RP1-89D4.1, RP11-242D8.2, MYO18A, SEC31B,
SCRN2, MAPKBP1, ACTR5, RP3-340H11.2, NANOGNB, RRP9, RP11-271K11.5, IGLV2-23, RPL7P6, PAX5, CENPQ, RORC, NDUFAF7, ISL1, RP1-217P22.2, PECR, EEF1A1P42, UPK1A, GLCCI1, FBH1, ANGPTL1, C10orf95, SLC16A12, PRKCZ, RP11-1264N5.1,
C1QTNF2, UIMC1, ELL3, MISP, LPAR5, ASIC4, ACSM6, RIPK3, ERV3-1, ACKR2, ARHGAP42P4, WI2-89927D4.1, CASTOR1, TASP1, RP11-759F5.1, ROR1, WARS2, OR7A5, ZNF875, RP11-134G8.6, SHPRH, RP11-646D13.1, BARX2, SEMA4D, AC005251.3,
GFM2, ORC2, AC066615.1, RP11-244J10.1, RP11-104D3.2, GCSAM, USP9YP4, S1PR4, VENTXP4, RPL12P8, SLC41A1, RP11-260N14.1, RPS16P5, SNAP47, SLC38A3, BACH2, SLC6A4, PIGHP1, RP11-118H4.1, HSPA8P11, RPL9P18, MTND1P10, CDC23, ZNF141, UBOX5,
MTERF3, PHLPP1, RPL4P5, FAHD2B, VPREB3, RP11-15J10.8, UPRT, RP11-763B22.3, ARSL, TTC16, METTL14, AK4P1, KRT17P7, RP11-820K3.3, AC007163.1, QSOX2, BTBD17, TMPRSS11B, PCSK1, RP11-460E7.8, GLCE, SLC6A11, ZNF85, NPY6RP, RP11-1094M14.8
